Gene set: Ataxin-2, C-terminal
Species: Homo sapiens
Database: Harmonizome dataset InterPro Predicted Protein Domain Annotations
Link: https://www.ebi.ac.uk/interpro/entry/IPR009818
Set type: protein domain
Association: protein-protein domain associations by sequence similarity to domain signatures
Measurement: association by computational motif search

Genes (7):
- GSPT2 (G1 to S phase transition 2)
- TOB2 (transducer of ERBB2, 2)
- PAIP1 (poly(A) binding protein interacting protein 1)
- ATXN2 (ataxin 2)
- ATXN2L (ataxin 2 like)
- PAIP2 (poly(A) binding protein interacting protein 2)
- PAIP2B (poly(A) binding protein interacting protein 2B)
